# Factor XIII deficiency

Organism: Homo sapiens
Source: Enrichr library Rare Diseases GeneRIF Gene Lists
Set type: genes associated with a disease
Resource: https://www.ncbi.nlm.nih.gov/gene/about-generif

Genes (27):
- ITGAV (integrin subunit alpha V)
- F11 (coagulation factor XI)
- F5 (coagulation factor V)
- FGG (fibrinogen gamma chain)
- F8 (coagulation factor VIII)
- TGOLN2 (trans-golgi network protein 2)
- GOLGA2 (golgin A2)
- PROC (protein C, inactivator of coagulation factors Va and VIIIa)
- MIR223 (microRNA 223)
- DICER1 (dicer 1, ribonuclease III)
- F2 (coagulation factor II, thrombin)
- SERPINC1 (serpin family C member 1)
- F13B (coagulation factor XIII B chain)
- APOE (apolipoprotein E)
- F13A1 (coagulation factor XIII A chain)
- SERPINE1 (serpin family E member 1)
- F9 (coagulation factor IX)
- SERPINF2 (serpin family F member 2)
- FGB (fibrinogen beta chain)
- F7 (coagulation factor VII)
- THBS1 (thrombospondin 1)
- ITGB3 (integrin subunit beta 3)
- CPB2 (carboxypeptidase B2)
- ITGA2B (integrin subunit alpha 2b)
- CAPN2 (calpain 2)
- MTHFR (methylenetetrahydrofolate reductase)
- CXCR3 (C-X-C motif chemokine receptor 3)
